# Poland syndrome

Organism: Homo sapiens
Source: Enrichr library Rare Diseases GeneRIF Gene Lists
Set type: genes associated with a disease
Resource: https://www.ncbi.nlm.nih.gov/gene/about-generif

Genes (117):
ABCA1, ABCB1, ACE, ADIPOQ, ADRB3, AKAP10, AMH, AMPD1, ANGPT2, ANKK1, APC, APOE, APOH, AR, AVP, BDKRB1, BDKRB2, BDNF, BLM, CACNA1A, CCR2, CCR5, CD36, CETP, CFTR,
CLPB, CNR1, COL18A1, COL4A1, COMT, CRP, CYP2C19, DHCR7, DNMT3B, DRD2, ENG, FABP4, FAS, FASLG, FGF2, FLT1, FMR1, FNDC5, FTO, GHRL, GJA1, GJB2, GLI3, GNAS, HLA-DQB1,
HLA-DRB1, IFNG, IGF1, IGF2, IL10, IL18, IL6, ITLN1, JAG1, KCNE1, KCNH2, KCNQ1, KDR, LCN2, LEP, LEPR, LOXL1, LPL, MBL2, MC4R, MDM2, MLH1, MMP1, MMP9, NAMPT,
NBN, NIPBL, NPHS2, NPPB, NR3C1, P2RY12, PLAT, PLAUR, PON1, PPARG, PRNP, PTGER2, PTGS2, PTHLH, RAB40AL, RAG1, RARRES2, RBP4, RET, RETN, SCN5A, SDHB, SDHD, SELE, SIRT1,
SLC26A4, SOD1, SOX9, SPP1, SURF1, TGFB1, TNF, TNFRSF1A, TP53, VCAM1, VDR, VEGFA, VHL, VWF, WDR35, WRN, WT1
